# Prostate_Li02_13genes

Organism: Homo sapiens
Source: GeneSigDB
Tissue: Prostate
Study organism: Human
Platform: affy_HG-U95A
Source paper: PMID 12213285, table21

Table 2 The alternations of gene expression by genistein treatment

Genes (11):
TGFB2, LPAR1, NRP1, CCN2, PLAUR, PPBP, F2RL1, KLK6, THBS1, VEGFA, MMP9
